# Miyoshi muscular dystrophy 1

Organism: Xenopus tropicalis
Source: Alliance of Genome Resources disease annotations
Evidence codes: IEA electronic annotation

A Miyoshi muscular dystrophy that has material basis in mutation in the DYSF gene on chromosome 2p13.

Associated genes (1):
- dysfl (dysferlin like): implicated via orthology, IEA based on DYSF (Hsa)

Identifier: DOID:0070199
Synonyms: Miyoshi myopathy 1; MMD1
Parent terms: is a autosomal recessive disease; is a Miyoshi muscular dystrophy
